# wnt11

Organism: Danio rerio
Source: FishEnrichr library WikiPathways 2018
Set type: genes taking part in a curated pathway

Genes (42):
fzd7a, cdc42l, pak1, wnt5b, spry2, dvl3a, rac1b, rac1a, wnt4, eve1, fzd7b, spry4, rac1l, capgb, krt92, ventx, capga, camk2d2, rock1, dusp6, wnt10a, tle3a, fyna, celsr1a, prickle1a,
stat3, has2, lhx1a, quob, limk1a, wif1, wnt5a, vox, wnt10b, vangl1, celsr1b, lef1, vangl2, limk2, dact2, gpc4, gata2a
